# congenital myasthenic syndrome 4C

Organism: Homo sapiens
Source: Alliance of Genome Resources disease annotations
Evidence codes: IAGP association of genotype and phenotype; IEA electronic annotation

A congenital myasthenic syndrome characterized by autosomal recessive inheritance of postsynaptic neuromuscular junction defects, early-onset muscle weakness, and low amplitude of the miniature endplate potential and current that has material basis in homozygous or compound heterozygous mutation in the CHRNE gene on chromosome 17p13.

Associated genes (1):
- CHRNE (cholinergic receptor nicotinic epsilon subunit): implicated, IAGP | implicated via orthology, IEA based on Chrne (Mmu)

Identifier: DOID:0110679
Synonyms: CMS1D; CMS4C; CMS Id; congenital myasthenic syndrome 4C, associated with acetylcholine receptor deficiency; congenital myasthenic syndrome associated with acetylcholine receptor deficiency; congenital myasthenic syndrome type Id
Parent terms: is a autosomal recessive disease; is a congenital myasthenic syndrome 4
